# Myeloid cell, Blood, Non-small Cell Lung Cancer

Organism: Homo sapiens
Source: CellMarker 2.0
Tissue: Blood
Condition: Non-small Cell Lung Cancer

Marker genes (6):
- FCGR3A (Fc gamma receptor IIIa): reported as CD16; experiment (PMID 34484199)
- CXCR4 (C-X-C motif chemokine receptor 4): experiment (PMID 34484199)
- PDL-1: experiment (PMID 34484199)
- MME (membrane metalloendopeptidase): reported as CD10; experiment (PMID 34484199)
- FUT4 (fucosyltransferase 4): reported as CD15; experiment (PMID 34484199)
- ITGAM (integrin subunit alpha M): experiment (PMID 34484199)

Cell Ontology: CL:0000763
Papers: Identification of Novel Low-Density Neutrophil Markers Through Unbiased High-Dimensional Flow Cytometry Screening in Non-Small Cell Lung Cancer Patients. Frontiers in immunology 2021 (PMID 34484199)
